Organism: Gallus gallus
Source: Gene Ontology annotations
Aspect: biological process
Evidence codes: IBA biological aspect of ancestor; IEA electronic annotation

Genes annotated directly (1):
- UACA (uveal autoantigen with coiled-coil domains and ankyrin repeats): involved in, IBA

Genes annotated directly: involved in, IEA (16):
A0A8V0XYT6, ADGRG3, ADIPOR1, C1QTNF3, CCN3, CPNE1, CYLD, DAB2IP, FBXW11, FOXJ1, HDAC7, MKRN2, NLRC3, PPM1B, TRAF1, ZC3H12A

GO term: negative regulation of non-canonical NF-kappaB signal transduction
Any process that stops, prevents or reduces the frequency, rate or extent of non-canonical NF-kappaB signaling cascade.
Identifier: GO:1901223
Synonyms: down regulation of NIK/NF-kappaB cascade; down regulation of non-canonical NF-KB signaling; down regulation of noncanonical NF-kappaB signaling; down regulation of noncanonical nuclear factor kappaB (NF-kappaB) pathway; down-regulation of NIK/NF-kappaB cascade; down-regulation of non-canonical NF-KB signaling
Parent terms: is a regulation of non-canonical NF-kappaB signal transduction; is a negative regulation of intracellular signal transduction
Regulates: negatively regulates non-canonical NF-kappaB signal transduction
